Relations of Homo sapiens TMSB4XP6 in curated interaction databases, through Pathway Commons

TMSB4XP6 interacts with ADAMTSL4 (BioGRID) [PMID 25416956]; ALAS1 (BioGRID) [PMID 25416956]; TRIM27 (BioGRID) [PMID 25416956].